EEF1AKMT4-ECE2 (Homo sapiens): relations recorded in curated interaction databases

EEF1AKMT4-ECE2 interacts with AMY1A (BioGRID) [PMID 33961781]; AMY1B (BioGRID) [PMID 33961781]; AMY1C (BioGRID) [PMID 33961781]; BAG3 (BioGRID) [PMID 23824909]; CASP10 (IntAct/BioGRID) [PMID 21988832]; CD53 (BioGRID) [PMID 32296183]; CD86 (IntAct/BioGRID) [PMID 21988832]; CMPK1 (BioGRID) [PMID 26344197]; CST2 (BioGRID) [PMID 33961781]; CST4 (BioGRID) [PMID 33961781]; DHX40 (BioGRID) [PMID 26186194, 28514442, 33961781]; EZR (BioGRID) [PMID 26344197]; KCNIP4 (BioGRID) [PMID 28514442, 33961781]; KDM1A (BioGRID) [PMID 26186194, 28514442, 33961781]; LMO7 (BioGRID) [PMID 33961781]; MTNR1A (IntAct/BioGRID) [PMID 26514267]; MUC5B (BioGRID) [PMID 33961781]; NDUFS1 (IntAct) [PMID 23455924]; PEX5 (BioGRID) [PMID 33961781]; PI4KAP2 (BioGRID) [PMID 33961781]; PNPO (BioGRID) [PMID 26344197]; RCOR1 (BioGRID) [PMID 26186194, 28514442, 33961781]; RCOR2 (BioGRID) [PMID 33961781]; RCOR3 (BioGRID) [PMID 26186194, 28514442, 33961781]; RPS6KA2 (BioGRID) [PMID 26186194, 33961781].
EEF1AKMT4-ECE2 interacts with RPS6KA3 (BioGRID) [PMID 33961781]; SYNE4 (IntAct/BioGRID) [PMID 25416956]; TP53 (IntAct) [PMID 20227041]; UBC (BioGRID) [PMID 23314748]; ZG16B (BioGRID) [PMID 33961781].